Organism: Homo sapiens
Source: Alliance of Genome Resources disease annotations
Evidence codes: IAGP association of genotype and phenotype

Associated genes (1):
- CCR5 (C-C motif chemokine receptor 5): implicated, IAGP

Disease: type 1 diabetes mellitus 22
A type 1 diabetes mellitus that has material basis in mutation of the CCR5 gene on chromosome 3p21.31.
Identifier: DOID:0110759
Synonyms: IDDM22; insulin-dependent diabetes mellitus 22; T1D22
Parent terms: is a type 1 diabetes mellitus
